# BL9277 (PIK3R4)

Organism: Homo sapiens
Source: Harmonizome dataset NURSA Protein Complexes
Set type: protein complex
Association: protein-protein complex associations by identification of protein in complex recovered using IP-MS
Measurement: protein complex by immuno-precipitation followed by mass spectrometry

Genes (206):
AARD, ACTB, ACTL6A, AHNAK, ANLN, API5, ATG14, ATP5F1B, BECN1, BIN1, C4A, CCAR1, CCAR2, CCT3, CCT4, CCT5, CCT8, CD2BP2, CDC5L, CHD4, CLTC, COIL, CPSF7, CSE1L, CWF19L2,
DCD, DDB1, DDX17, DDX19B, DDX21, DDX23, DDX39A, DDX3Y, DDX46, DDX5, DHX15, DHX38, DIDO1, DLAT, DLST, DNAJA1, DNM1L, DPYSL2, DSG1, DSP, EBNA1BP2, EEF1A1, EEF1G, EFTUD2, EIF4A1,
EIF4A3, ERC1, EXOSC10, EXOSC2, EXOSC6, FASN, FEN1, FHL3, FLNA, FNBP4, GATAD2A, GATAD2B, GCN1, GOLGA2, GTF2I, GTF3C1, GTF3C2, GTF3C3, GTF3C4, GTF3C5, H2AC14, H2BC3, H4C1, HCFC1, HDAC1,
HECA, HLTF, HNRNPK, HNRNPM, HNRNPU, HSP90AA1, HSP90AB1, HSPA1A, HSPA1L, HSPA5, HSPA6, HSPA8, HSPB1, HSPD1, IQGAP1, JUP, KHSRP, KPNA1, KPNB1, LMNA, LYZ, MAD1L1, MATR3, MDC1, MKI67,
MSH2, MTA2, MTREX, NDRG1, NIBAN2, NRBF2, NUCLEOLIN, NUDC, NUDT21, NUMA1, PARP1, PBRM1, PCBP1, PCBP2, PDS5A, PHGDH, PIK3C3, PIK3R4, POLDIP3, POLR2E, PPIP5K2, PPP4R3A, PRDX2, PRKDC, PRPF19,
PRPF3, PRPF31, PRPF4, PRPF6, PRPF8, PTBP1, RABL6, RACGAP1, RBBP4, RCN1, RFC2, RFC3, RFC4, RIF1, RPA1, RPL10A, RPL13, RPL7, RPLP0, RPRD1B, RPRD2, RPS2, RPS3, RPS3A, RPS4X,
RPS8, RUBCN, RUVBL1, RUVBL2, SART1, SART3, SDK2, SEPTIN9, SF3A1, SF3A3, SF3B1, SF3B3, SFPQ, SLX9, SMARCA4, SMARCA5, SMARCC2, SMC1A, SMN2, SNRNP200, SNRNP40, SNRPA1, SNRPB, SPTBN1, SRRM2,
TAF6, TARDBP, TCOF1, TECPR2, THYN1, TMPO, TOP2A, TOP2B, TPR, TRIM28, TUBA1C, TUBA4A, TUBB, TUBB2B, TUBB3, TUBB4B, TUT1, U2AF1, UBAP2L, UBQLN1, UNK, USP39, UVRAG, VIM, WDCP,
WRNIP1, XRCC5, XRCC6, YWHAE, ZBTB11, ZFP91
